# 5alpha-androstane-3beta,17beta-diol dehydrogenase activity (GO:0047024)

Organism: Homo sapiens
Source: miEAA, GO Annotations indirect mature

microRNAs (3):
hsa-miR-124-3p hsa-miR-155-5p hsa-miR-335-5p
